Organism: Rattus norvegicus
Source: Alliance of Genome Resources disease annotations
Evidence codes: IEA electronic annotation

Associated genes (1):
- Csf3r (colony stimulating factor 3 receptor): implicated via orthology, IEA based on CSF3R (Hsa), Csf3r (Mmu)

Disease: hereditary neutrophilia
A leukocyte disease characterized by autosomal dominant inheritance of lifelong, persistent elevated neutrophil counts primarily consisting of segmented neutrophils that has material basis in heterozygous mutation in the colony stimulating factor 3 receptor (CSF3R) gene on chromosome 1p34.
Identifier: DOID:0090120
Parent terms: is a autosomal dominant disease; is a leukocyte disease
